Organism: Mus musculus
Source: miEAA, GO Annotations indirect mature

microRNAs (10):
- mmu-miR-124-3p
- mmu-miR-24-3p
- mmu-miR-466i-5p
- mmu-miR-466d-5p
- mmu-miR-34b-5p
- mmu-miR-1264-3p
- mmu-miR-466k
- mmu-miR-466l-5p
- mmu-miR-541-5p
- mmu-miR-466l-3p

microRNA set: phosphatidylinositol phospholipase C activity (GO:0004435)
